Organism: Homo sapiens
Source: ChEA3 tissue library, colon
Content: genes co-expressed with the factor in samples of this tissue

Co-expressed genes (300):
RP11-344N17.6, AC005105.2, TLK2P1, HMGN1P36, PPATP1, RPS12P20, AC005077.7, RP11-296A16.1, RP11-325L12.3, KRT18P11, LRFN2, RP11-680E19.2, OR2AG1, RP11-478C6.1, RPSAP6, RPL7L1P11, AVPR1B, RP11-342F17.2, AC005154.8, RP11-584P21.4, RPL13P4, AC096582.8, KB-1592A4.16, RP11-622C24.1, CTC-470C15.1,
C11orf91, GAPDHP1, RP11-112J1.1, RPSAP7, CH17-125A10.1, FAM209A, AK4P5, FAR1P1, AP001331.1, RP4-597N16.1, NIFKP6, ATP13A5, SPATA46, RP11-325P15.1, CTC-412M14.6, FP325331.1, WDR38, FNDC3CP, AC017079.3, TMEM107, OR7M1P, PYDC2, RP1-317E23.6, HAUS6P3, ST6GALNAC4P1,
OR2H5P, BEST2, RP11-501C14.7, RPS15AP36, CCNL1, RP11-536C10.9, ENPP7P5, RP11-460N20.7, MREGP1, CU104787.1, CT45A11P, RP11-476C8.2, AC113404.1, IFIT1P1, GTF2IP6, RP11-496I2.7, CDRT15P1, HMX3, HSD3BP1, SH3GL1P1, LRIT3, EEF1A1P39, RP11-38J22.2, RPLP0P1, PKMP3,
OSTCP8, AC017104.4, PDIA3P1, PHB1P5, RP11-175B9.3, RP11-296E7.1, TUFMP1, NPIPA5, HOXC11, RPL13AP, CTAG2, RP11-618P17.4, ETNPPL, RP1-149A16.16, RP11-1021O19.2, TMEM183AP1, CAPN9, PHB1P6, OR2H2, AL022345.7, LA16C-4G1.4, BARHL2, AC005682.6, URAHP, ALX4,
GGTLC5P, RP11-326L17.1, GNG13, RP11-121C6.4, SMURF2, KRT18P65, DPY19L2P5, RASL10A, ADRA1B, KRT18P1, EPHA8, KRT37, CLCP2, MED15P9, SRSF9P1, HINT3, NANOGNBP3, CTD-2647E9.1, RRH, DSG1, DBIP2, SLC4A9, RP11-447H19.2, CH17-124M20.1, DCAF4L1,
RP11-243J16.8, FOXD4L3, AC003958.1, KRT41P, RPSAP46, RUMY4, AL022345.10, HS6ST2, HOXC12, RPL3, GGT3P, HUS1B, CNTF, GNAQP1, RP11-381E24.1, YBX1P5, RP4-800M22.2, UQCRHP1, RPL18AP7, HNRNPCP7, HDGFL1, TSNAXIP1, DLX1, MAGEA12, MAGEA6,
CTC-235G5.2, SERBP1P6, AC007192.4, RPL12P33, RPL12P30, MAGEA3, CLK2P1, KB-1433G4.1, CTC-471J1.10, ZNF587P1, RP11-51F16.9, TXNRD3, SUV39H1, RP11-318C24.1, RP4-539M6.19, FCGR2A, LA16C-60G3.8, IGLVIVOR22-2, GPR153, AC114776.1, CLDN19, RP11-168A11.4, FOXD4L4, RP11-570P14.1, KCNA5,
KIF18B, CHRNA3, PCNPP1, TCEA1P4, LIX1, GDF7, NALF2, RP11-395L14.13, GPC4, RP5-874C20.7, CYP4F27P, ASPNAT, CTC1, MAGEA13P, ARMC12, SNHG32, RP4-612B18.3, HNRNPA1, ADCY1, AOC2, PPP1R42, CCDC188, CTD-2525I3.8, RP11-472B18.1, BSNDP2,
FNDC8, TPI1P3, NAIF1, CENPL, FRG1EP, RP5-903E17.2, GTF3C4, NBPF19, KRTAP19-3, SLC25A6P5, SPATA32, LRRN3, LRATD2, HOXC13, AL021546.6, KMT5A, SCAND3, NUDT11, GYS2, RP11-50D9.4, GINS1, ILDR2, KNOP1P3, RADX, GAPDHP22,
TUBBP1, FOXG1, TECTA, ANP32E, MIEF1, ATP6V1E2, AK4P3, SETD1A, COL26A1, FOXD4L6, RP5-935K16.2, RP11-146E13.5, RP11-317O24.3, FANCE, FSCN2, WIF1, MAGEA2, FTLP12, ELAVL2, GUCA1B, RP3-336K20__B.2, RP11-115N12.1, KPNA3, SMR3B, PLAC8L1,
DNM1P49, TBC1D3JP, TAF1D, CTD-2008P7.5, P2RY11, GNL3, AIRE, RP5-882O7.1, EEF1A1P30, MARK2P9, RP11-370I10.4, AC073610.5, LRFN3, AIRIM, RPRM, RBM22P5, TMEM268, LRRC37A12P, SYT9, RP11-573D15.1, KRT32, MANSC4, GNL3LP1, KPNA2, MT1XP1,
ZNF887P, RP11-536C10.10, PROS2P, SRRM5, STK35, TPX2, FAM133DP, KCNH7, FAM81A, RIMS4, PPAN-P2RY11, RP11-17M15.4, ZKSCAN8P2, FXYD6P2, RP11-536C10.15, ASB12, DIRAS1, UBE2O, IRX5, C1orf105, ALKBH4, TUB, RP11-140L24.4, OR7E161P, PODXL2

Transcription factor: POU4F3 (POU class 4 homeobox 3)
